GO term: cellular response to pH
Species: Macaca mulatta
Database: Gene Ontology annotations
Description: Any process that results in a change in state or activity of a cell (in terms of movement, secretion, enzyme production, gene expression, etc.) as a result of a pH stimulus. pH is a measure of the acidity or basicity of an aqueous solution.
Identifier: GO:0071467
Parent terms: is a response to pH; is a cellular response to abiotic stimulus
Child terms with annotated genes: cellular response to acidic pH (16); cellular response to alkaline pH (1)
Aspect: biological process
Evidence codes: IBA biological aspect of ancestor; IEA electronic annotation; ISS sequence or structural similarity

Genes annotated directly (2):
- GPR68 (G protein-coupled receptor 68): involved in, IBA
- HYAL1 (hyaluronidase 1): involved in, IEA; ISS

Genes annotated directly: involved in, IEA (7):
- ASIC1 (acid sensing ion channel subunit 1)
- GJA1 (gap junction protein alpha 1)
- GPLD1 (glycosylphosphatidylinositol specific phospholipase D1)
- HVCN1 (hydrogen voltage gated channel 1)
- KCNK18 (potassium two pore domain channel subfamily K member 18)
- MCOLN1 (mucolipin TRP cation channel 1)
- PKD2L1 (polycystin 2 like 1, transient receptor potential cation channel)

Further genes annotated to more specific terms (15):
TRPV1, SCNN1D, SCNN1G, SCNN1B, INSRR, GPR65, SCNN1A, GPR4, RAB11B, KCNK4, LOC694289, GNAQ, KCNK9, SLC9A1, KCNK3
